Organism: Homo sapiens
Source: Enrichr library DSigDB
Set type: genes related to a drug: targets, kinase assay hits, perturbation signatures and literature links
Resource: http://tanlab.ucdenver.edu/DSigDB/DSigDBv1.0/

Genes (45):
HSPB1, MCL1, TNNC1, VDR, PLA2G1B, CRHR2, ABCC2, NR2E3, ATG4B, CYP1A2, CYP2C9, SLC12A5, HCRTR1, SLC22A12, CRHBP, KCNQ1, PLK1, PLIN5, NR3C1, TNNI3, NOD1, HSD17B10, TNF, POLB, CDT1,
TNNT2, GMNN, XDH, PLIN1, USP1, PPARG, KCNJ1, ABCB1, TSHR, PTGER2, KCNE1, CYP2C8, HPGD, GFER, ESR1, ABHD5, NCOR2, NOD2, HIF1A, S1PR1

Gene set: benzbromarone BOSS
